Organism: Homo sapiens
Source: miEAA, miRBase Pubmed precursor

microRNAs (37):
- hsa-mir-6499
- hsa-mir-6511a-2
- hsa-mir-4677
- hsa-mir-6512
- hsa-mir-6514
- hsa-mir-4662a
- hsa-mir-6511a-3
- hsa-mir-5010
- hsa-mir-5187
- hsa-mir-6511a-4
- hsa-mir-548az
- hsa-mir-203b
- hsa-mir-6503
- hsa-mir-3614
- hsa-mir-3927
- hsa-mir-4423
- hsa-mir-6508
- hsa-mir-6513
- hsa-mir-6509
- hsa-mir-6501
- hsa-mir-4524a
- hsa-mir-5089
- hsa-mir-3617
- hsa-mir-548ay
- hsa-mir-4802
- hsa-mir-6504
- hsa-mir-6500
- hsa-mir-6502
- hsa-mir-6511a-1
- hsa-mir-6507
- hsa-mir-4520-1
- hsa-mir-6510
- hsa-mir-3934
- hsa-mir-6505
- hsa-mir-6506
- hsa-mir-6515
- hsa-mir-4742

microRNA set: 21807764
